Organism: Escherichia coli K-12 MG1655
Source: iModulonDB, dataset modulome
Method: independent component analysis of an RNA expression compendium
Expression variance explained: 0.10%

Member genes:
- ybiJ (b0802): DUF1471 domain-containing protein YbiJ [Function unknown]
- azoR (b1412): FMN dependent NADH:quinone oxidoreductase [Lipid transport and metabolism]
- lysA (b2838): diaminopimelate decarboxylase [Amino acid transport and metabolism]
- ygiD (b3039): 4,5-DOPA dioxygenase extradiol [Function unknown]
- yqjF (b3101): DoxX family protein [Function unknown]
- yhaK (b3106): bicupin-related protein [Function unknown]
- yhhW (b3439): quercetin 2,3-dioxygenase [Function unknown]

iModulon: Halicin iModulon
Function: Response to halicin antibiotic
Category: Redox Stress
